Organism: Homo sapiens
Source: Orphanet rare diseases and associated genes

Associated genes (1):
- FOXN1 (forkhead box N1): disease-causing germline mutation(s), PMID:31447097

Disease: Combined immunodeficiency due to FOXN1 haploinsufficiency
A rare non-severe combined immunodeficiency characterized by decreased numbers of T cells (particularly CD8+ T cells) and increased susceptibility to recurrent infections with variable severity (predominantly respiratory viral infections). Additional features may include thymic aplasia/hypoplasia, skin abnormalities including atopic dermatitis, hair loss and nail dystrophy. Symptoms may vary among patients (some patients may develop serious infections) and may ameliorate by age.
Identifier: ORPHA:676039
Parent terms: is a Non-severe combined immunodeficiency
